GO term: quinone metabolic process
Species: Homo sapiens
Database: Gene Ontology annotations
Description: The chemical reactions and pathways involving quinone.
Identifier: GO:1901661
Synonyms: quinone metabolism
Parent terms: is a ketone metabolic process
Child terms with annotated genes: ubiquinone metabolic process (19); quinone biosynthetic process (17)
Aspect: biological process
Evidence codes: IDA direct assay; ISS sequence or structural similarity

Genes annotated directly (2):
- ADH4 (alcohol dehydrogenase 4 (class II), pi polypeptide): involved in, ISS
- NQO2 (N-ribosyldihydronicotinamide:quinone dehydrogenase 2): involved in, IDA PMID:18254726

Further genes annotated to more specific terms (19):
AIFM2 COQ2 COQ3 COQ4 COQ5 COQ6 COQ7 COQ8A COQ8B COQ9 FDX2 FDXR NDUFA9 NQO1 PDSS1 PDSS2 RTN4IP1 STARD7 UBIAD1
